Factor: HEXIM1 (HEXIM P-TEFb complex subunit 1) (part 5 of 6)
Species: Homo sapiens
Database: GTRD 20.06
Method: at least one ChIP-seq meta-cluster of the factor in the promoter, -1000 to +100 bp from the transcription start site

Bound genes, continued:
APBA3, TMED2, ADCY1, ATF6-DT, ASB16-AS1, SH3RF2, LYPLAL1, SMIM15, SNORD88A, MIR5591, DICER1-AS1, MDP1, LIG1, ENSG00000273291, STIP1, LAMP5-AS1, SPPL2A, IARS2, RAD23B, PIGM, SNTG1, SMAGP, ZSCAN9, ENSG00000272921, GS1-24F4.2,
WWC1, RBM27-POU4F3, LINC00052, SSH2, RPL7A, SNORA21, FOXN2, AHCTF1, HTR7P1, ENSG00000262855, KRT18P55, MIR4757, FTO, ENSG00000248521, PNKP, MIR615, ENSG00000270839, RAB33B-AS1, HNRNPKP3, KRT18P26, PLAG1P1, NEK1, JAK1, PDZD2, PRKCA,
CORO1B, SSU72P1, CSTPP1, CCDC181, CD74, TNFAIP3, ENSG00000279035, AC011450.1, POPDC3, RBPJL, NCAM2, MRPL20, AP005131.3, VKORC1, MAP3K10, ENSG00000250329, ENSG00000258197, NEK4, LINC02777, FAM124A, PSMB3, TBC1D30, BRIP1, AC020558.1, ASAP1,
UNC45B, U2AF2, KCNN3, ENSG00000213297, SPATA6L, TUBE1, ABCA11P, SLC30A6-DT, MIR1915, BAIAP2, NUP43, ATP13A3, DMTN, SEC22B, MUC1, ENSG00000267140, AC010761.5, NAA60, PKN3, TOMM20, EHD3, PCBP1, RAP2B, FAM76AP1, ZNF385B,
AC108488.1, ENSG00000232696, MIR4508, TNPO1, CREM, ZBTB40, EIF2B3, ZNF77, KHK, ENSG00000223896, FSTL3, KCTD9, FOXRED1, RNF213, SCD, RORC, RBM39P1, EPC2, COL8A2, ENSG00000231466, CLIP3, NOX4, SAV1, SPATA6, ENSG00000235910,
DDX10, ENSG00000180610, ATP8B2, ENSG00000261485, MBTPS2, LOC154449, STAMBP, MITF, LASP1, C17orf58, C22orf39, TRIM3, DLX4, PPM1K, PIH1D1, TGM6, BAP1, FAM228B, DYNC2LI1, CHST10, ELMOD1, MIR762, RFTN1, ENSG00000254779, FLVCR2,
KPNA3, MAP3K7, NPC2, ENSG00000248955, TNS1-AS1, HAGH, ENSG00000272273, TP53I3, OBSL1, YWHAQ, CLPTM1, ARIH2OS, SULT6B1, AC142472.1, PXN, ETFBKMT, EDN1, OSER1, CDA, FAH, RPL13A, CENPE, PTCH1, SUGP2, CASP6,
GEMIN8, TM4SF19, ARHGAP27, AL121987.1, LOC100289230, ZFP37, ARMCX4, ATP7B, MYO1B, ZNF225-AS1, OVCA2, COMMD9, NEDD1, BBIP1, PRRT1B, AC123912.1, PRPF40B, GLDN, EIF4E, FAM25A, FAM171A2, KIF11, RNU2-17P, AC023509.3, FANCM,
ZSCAN22, NPEPPSP1, TSSK2, AC244517.4, ENSG00000255627, SPINT2, ENSG00000268434, AL512380.2, ENSG00000260101, PRDM6, DIO3OS, LIPG, CNTROB, FZD6, HRAS, HMCN2, VARS1, USP20, ZNF473, AC016257.1, LINC01201, NDC1, TECRP2, ZMAT1, LINC01233,
LINC02193, ENSG00000250247, ATP5PF, GDNF, ALOXE3, ENSG00000272710, ZBTB3, TJAP1, RPRD2, LINC02043, AMZ1, G0S2, FUT8, ZZZ3, ENSG00000271581, DESI1, SYNGAP1, CORO1C, KLHL18, PRPF6, ENTREP2, NFX1, MAPDA, TMCC3, AC131934.1,
TMPO, SP2, WDR26, PLA2G12A, ENSG00000260641, HPF1, MDH1, GNB3, PRKAG3, ST3GAL2, LEPROT, PPA1, P4HA2, MIR96, MSX1, KRT17, WDR59, SF3B2, ENSG00000271397, APPL1, BUB1B, ENSG00000234636, TPR, TMEM54, BOLA1,
ENSG00000279063, ENSG00000232097, SRGAP1, LOC105370645, IL6ST-DT, LMO1, RASGEF1A, H2AC14, PGLYRP1, TFB2MP1, EFNA3, RNF19A, PGAM1, ATF7-NPFF, ZNF408, RPPH1, ENSG00000258569, ZNF8-DT, PRR5, VAX1, UNG, LINC00479, APBA1, ENSG00000279613, ENSG00000267280,
ENSG00000226085, HRC, ZNF70, KYAT1, POLR2E, FNBP4, CT75, PATL1, PPP2CA, ST13P17, GXYLT1P5, FGFR1, ZNF625, SH2D3C, TTC36-AS1, POLR2J, AC011466.1, GPR137, SPRY4, THAP1, ALKBH1, COMMD3, PARLP1, STX3, ENSG00000215878,
INPP5D, MSANTD4, ENSG00000273049, TMEM60, QARS1, ANXA6, ENSG00000280295, MAPK12, TET1, LINC01467, FLNB, CCDC78, GPSM2, ID2, WASHC2A, BTK, ACADSB, PLEKHO2, ADAMTS7P1, VMA12, AC010641.1, RASD2, ITM2B, CCDC90B, AC084018.2,
KLHL29, BTF3, LINC01347, LIMS2, ENSG00000280122, AC010719.1, FBLN1, LINC02590, MBD6, DBNDD1, RMND5A, CACNG1, C2orf68, ENSG00000254590, PLCXD1, ENSG00000248375, TRADD, ENSG00000235095, RPS23, NME5, LINC00689, SETD9, GNAZ, GPR12, ADRA2A,
RBBP4, ALDH3B2, TMEM50B, TMX1, ZNF333, GRIN2A, NOL4L-DT, EEF1G, CCDC110, RABL6, MIR124-1HG, GLUD2, MIR100HG, KHSRPP1, ENSG00000228998, ENSG00000251450, RNU6-559P, PPP1R8, TENM3, ENSG00000179277, CHFR, FCRLB, XRN1, ATXN2, MIR486-1,
C2CD2, CPNE7, AKT1, ARHGEF37, LRRC8A, TTC23L, OBSCN, ENSG00000213036, ENSG00000225302, AC243585.2, LDLR, LOXL1, SPRING1, ZNF426, CENPS-CORT, PIAS2, RSPH1, CARS2, IP6K3, MAPT, COA5, CPNE2, ENSG00000248727, MED22, ASB13,
RRS1-DT, C11orf98, ARHGEF1, KLF2P2, ZNF267, ENSG00000266364, ENSG00000255122, HCN1, ENSG00000268510, PPTC7, SLC12A9-AS1, IMPDH2, ENSG00000232115, RN7SL665P, TGFB1, ARRDC1-AS1, C1QTNF9B, MIR1302-3, PRLHR, CDK5R1, CEP164, ENSG00000184220, SMG7, NFE2L2, MKRN1,
EPDR1, ENSG00000226564, YPEL2, PARP3, NDUFAF7, ABLIM2, PSMD12, PRRT1, CMTM3, LOC124904522, METTL25, PSMB3P1, TCAIM, ZNF816-ZNF321P, LOC107984918, AL161729.2, MAPRE2, HS1BP3, ENSG00000267532, NRN1L, MATCAP1, COMMD8, SRD5A1, SYNRG, DPP6,
UBXN10, PPIB, THSD1, ZNF624, EDEM1, AC097372.1, KCNA1, KRT32, ABHD6, ZNF706, WARS2, HPCAL4, MGRN1, NHLRC2, CCDC125, PPL, LRRC37A6P, ZNF821, PRKACB, ENSG00000236894, ADAMTS3, METTL13, ENSG00000273345, IFT80, ENSG00000255872,
ENSG00000277108, CRYZL1, MAP3K13, LOC100996437, SLC4A1, PTPRD-AS1, TTLL1, ENSG00000255663, PRPF40A, LOC101929538, ARHGEF4, RARRES1, CRISPLD1, ABCA5, NAA50P2, LINC02179, MPPE1, TPM3P9, SCIN, AFG1L, NDUFA9, LINC02307, FAM120C, ADARB1, ENSG00000260342,
SLC25A18, ENSG00000256566, STAG3L5P, FAIM2, ENSG00000177173, SP140L, HELZ, PIGR, MTMR10, BASP1, MRPL22, FRAT2, DUSP22, SLC52A1, MPND, CCNO, ESRRA, SNAI3, ENSG00000239569, TRIO, ENSG00000235955, SFRP5, PRKD2, HTR7, ENSG00000253079,
IKZF2, MIR4641, THBS1, ZBTB16, PPARG, ENSG00000249410, SAAL1, ARHGEF17, IL23A, CCDC25, ENSG00000250613, AC027097.2, TRG-AS1, ZBTB11, LATS1, ZNF280C, NXT2, KRI1, IDNK, ENSG00000267952, ENSG00000229106, SOS1, CADM3, PRSS3, ENSG00000226954,
AC078852.1, PHKA2, DALRD3, AL353732.1, LINC00945, PROS1, ADAM3A, ACTR6, ENSG00000279044, USP38, CDK16, MRPL55, AC026780.2, AL162595.2, FMC1, YWHAE, HNRNPK, ENSG00000254367, ENSG00000279901, LNCATV, IGF2BP3, ENSG00000230731, DNMBP, TONSL, PAQR3,
MRPL39, EVC, POLR1HASP, ENSG00000220734, ATP5F1A, SLC25A29, XAB2, ARMC6, INO80, COL14A1, FBXO2, EOLA2, AC025576.2, ENSG00000124224, MIR183, KLC2, MBTPS1, RAVER2, BHLHE40, AF213884.3, ENSG00000267336, CYS1, ZRANB3, IQGAP3, B4GALNT1,
ENSG00000231909, REEP1, MIR324, ENSG00000260281, MCM7, CIT, MAN1C1, CCND3, AC134312.3, PITX1-AS1, RNASE11, NAPEPLD, HOXA4, H2BC11, PTP4A2, BCL6, GOLGA7B, NR2F1, MRPS6, AL158211.3, SNX1, LHFPL4, LINC02981, YARS1, MINDY2,
SET, ENSG00000281880, RRP8, DELE1, LOC124903931, MAN1B1, ADAT3, ENSG00000279069, GIPR, ENSG00000226864, BORCS7, LOC105374328, GPR157, CDK10, MFHAS1, ENSG00000248925, FYRD1, DGCR2, AL009181.1, SUV39H1, TACC3, ENSG00000267558, ZNF460, C1GALT1C1L, PRADC1,
ZCCHC17, LINC01409, MIR3181, AL034428.1, ABHD17A, NNT, SART1, WBP2NL, GON7, ENSG00000253549, NPAS1, ENSG00000271784, RNF32, MAL2, ENSG00000275130, FOXI1, OGA, FZR1, SCAI, NEDD4L, PCNX2, FAT1, AC021678.2, LINC02739, LOC124900379,
PRCD, IL1R1, UBR5, CC2D1B, DIPK1C, RAB5IF, YTHDF2, AAK1, TXNL1, ENSG00000267322, ENSG00000267858, ELOBP4, BPHL, AC004160.1, ALDH1L2, MTX1, TMEM176B, CNNM2, RWDD1, HOXA7, MND1, ENSG00000264834, AC009542.1, VIRMA, TUFM,
GNL3L, RBM24, CREB1, SGCB, DUSP6, SLC61A1, UNKL, GAS6-DT, AL357078.1, ACTA2, C19orf53, NCBP3, CLDND1, MHENCR, ZFP82, CCR10, CDCA7P2, POP5, LRCH4, ENSG00000273155, GLIPR2, LOC729732, COPS5, NDUFA6-DT, AC068205.2,
TMED3, CACNB2, ENSG00000244668, AZIN2, GPX7, MIR1343, SPATS2, TBC1D31, AC015853.2, ESRP1, PTAR1, BFSP1, DNAJC3-DT, PDK3, ARSD, HMOX2, AC004584.1, LONRF1, SLC25A42, TNFRSF19, MIR125A, AC099786.3, ENSG00000260219, CARD14, SLCO4C1,
HDDC3, PIGB, LOC100420930, BET1L, SREK1, AUNIP, TRGV7, ADAP2, IKZF4, VPS4A, INTS2, SNORD43, ELAC1, HTR1D, OSBPL11, ENSG00000228755, NTPCR, ALG13, PTPRT, RPL36A-HNRNPH2, LHX6, RP2, GABRB2, NUFIP1, TINCR,
AC023389.1, LTB4R, RN7SL771P, DYNLT2, ABHD1, ENSG00000226912, DPP10, SVOP, AL355490.2, RNU6-703P, GTF3C3, ENSG00000275646, LY6H, SETX, HDGFL2, LINC00173, NUFIP2, LINC01144, PORCN-DT, SENP6, DDX11L5, MXD1, LAS1L, SULT1D1P2, CDC20-DT,
AP001476.1, DAO, ZNF789, AC233728.1, AC134043.2, HMGCL, AL022157.1, OR7E14P, NUF2, MCRS1, GGPS1, UBQLN4, POLR1B, ENSG00000234535, PRANCR, ENSG00000273961, BRINP3, SIX1, CDC16, SAMD5, ENSG00000261553, ENSG00000258411, TSPAN15, POP4, TMEM215,
FLOT1, PABPC1L, USP33, SSC4D, ENSG00000249319, MAP3K21, DPP4, SLC51A, RNU1-5P, RPS15A, PDZD4, ENSG00000259231, DSC2, AC112220.2, ENSG00000228709, ASB14, APBB2, DFFA, HOGA1, DMTF1, KCNK15, ENSG00000250343, TARS2, CTAGE10P, ENSG00000268400,
ZBED8, DHRS4L1, ZZEF1, ENSG00000282199, ENSG00000180867, DHX30, FAM227A, ENSG00000226427, MTERF2, FASTKD5, FOXQ1, LOC124900530, FBXO38, ENSG00000271855, ENSG00000279917, AC097639.1, CCDC122, SF3B5, RDH10-AS1, CD101-AS1, SNORD54, CCKBR, F8, MAPKBP1, FOSB,
CMYA5, EFHC2, CFAP210, IGHJ4, SLC25A28, MYCBP2, ENC1, BEND4, TRIM59-IFT80, ALS2, AC034102.7, MEF2D, ENSG00000186854, WIF1, ZNF699, RELT, CENPM, CYBC1, AC133540.1, ENSG00000272081, GALNTL6, AC106739.1, FKTN, ZNF667, ENSG00000244556,
CACNB1, DYNLRB2, ABCB10, PPP6R3, CCDC178, NAV2, GSAP, NAA35, PIK3R4, ENPP4, FBXO28, ENSG00000281348, SUDS3, LRRC14, COPZ1, ENSG00000259657, HSP90AA1, VAV1, DDIT3, LINC02028, RGS6, ENSG00000213201, COSMOC, CMC1, MIR3180-5,
PIGH, ENSG00000277288, NDUFA13, KRT18P24, ZDHHC23, C2CD4B, ANKRD34C-AS1, SVOPL, CLPX, GUSB, LAMTOR4, ANKRD20A11P, HMSD, ENSG00000235500, LRRC75B, ADAM23, HTR5A, ENSG00000269800, PPP1R12C, GUCA2B, RAD17, PNRC1, BBS7-DT, C9orf47, TMEM268,
ENSG00000249129, MAGI2-AS3, AC008663.3, ACTN1, LINC02453, SCAF8, TMTC2, LINC02987, TMEM205, MED21, ENSG00000248515, PLPPR2, SNORD59A, ZNF606-AS1, GPX3, ENSG00000248415, LINC01550, NCOR2, CC2D1A, COQ8A, LINC03025, SULF2, CSRP2, L3MBTL1, PACSIN3,
JRKL, ZNF394, MPDU1, AC007405.3, DMRT3, ENSG00000267188, ENSG00000275674, ENSG00000279220, VEGFC, RB1, LAMP3, STAG1, SDK1, SLC2A1-DT, SLC43A1, ENSG00000260213, SLC6A13, ENSG00000226036, RHBDD1, FAM9C, CSF1R, SLC35B1, PTPRN2, ENSG00000280254, LYPLA1,
LPGAT1, LOC100421165, CPT2, NUP107, RNU6-850P, EIF4G3, ATAT1, SLC38A6, CLSTN3, ENSG00000228305, ZNF236-DT, H3C10, EDRF1-DT, H1-1, DNAJC13, ENOPH1, LPAR1, ENSG00000281490, ZNF331, SEC61A1, ZNF365, TMEM231, AC011468.5, AC008569.1, HNRNPH3,
IRF8, FLT1, LCK, RPL17P26, AP003119.3, ANKRD33, TLCD4, PLEKHA6, ARK2C, LINC01089, AC087752.4, ENSG00000258469, TIMM8B, AKAP17A, ENSG00000224311, RPS10-NUDT3, CYB561, LMTK1, FAM171B, ANKRD62, ENSG00000229862, ENSG00000271938, GMEB1, ENSG00000237021, ZNF436-AS1,
LINC01511, NSD1, ENSG00000249565, AFF3, TVP23C, PHOSPHO1, PEX5, ENSG00000271380, AC005324.5, PCMT1, ZNF559, ZNF286A, TRIM14, NUDT16L2P, ENSG00000254305, PCDH9, LOC105370532, GRK4, HDAC5, UBA5, WWOX, ENSG00000261575, ITGB4, SLF1, AC022154.1,
UNC80, CYP51A1-AS1, DENND2D, ENSG00000238150, RPL13AP14, TP53, HAPSTR2, AC017116.1, ENSG00000256007, ZBED5, MIR3681HG, HIPK3, FBXO45, VPS18, LGR6, UPF3A, AP1S1, AL049597.2, ARPC3, GTPBP2, BRINP2, HCCS-DT, ENSG00000231441, MCOLN3, AC145285.3,
PLEK2, SLC4A8-AS1, AATF, FN1, ENSG00000237784, SLC22A6, WDR19, IL17RC, TIMCC, LINC02882, ENSG00000268186, CSNK1G2, NF2, BCL7A, RASL11B, RNASEH2B, PACS1, ENSG00000259054, AC091544.2, AZI2, ENSG00000283251, MAPK6-DT, ENSG00000237008, RARA, LOC112268173,
RGS12, PMP22, RYR2, MBNL1, RTN4, STAG3L4, EIF4EBP1, AHI1-DT, AURKB, MXRA7, LINC01607, HSPE1, GTF2H2C, PCSK1, ENSG00000259848, AC016773.1, ENSG00000232549, WDR54, RRAS2, ENSG00000237398, ENSG00000270849, CTBP2, CLCN6, GJC3, PIF1,
OLIG1, PHLDB2, CBX3, CNOT1, MSRB3, MT1G, FAM111A-DT, IL22RA1, EXOC3L2, MAFA-AS1, ENSG00000111671, BHMT2, HSD17B12, CENPBD1P, AL049780.2, MIR5588, LINC02504, CFAP70, GUCD1, ZBTB37, RFX7, PA2G4, MICALL1, P2RY6, NEIL2,
FGFR1OP2, NUDT4, EIF2D, FOCAD, NCALD, SLC39A7, AC243571.2, CTSA, FAM199X, PNPT1, MANF, SELENOOLP, PTENP1-AS, RNF26, ALDH16A1, RAB11B-AS1, RN7SL198P, CCNYL1, PARN, SLCO6A1, SFT2D3, CEP250, ENSG00000267395, EPHA10, PRKG1,
SHF, SLC35G1, AC055811.3, ERICH6B, AC007193.1, INSIG2, GLB1L, SLF2, MNAT1, CCDC88C, MTOR, NRDC, ANKRA2, TRIM23, ENSG00000265545, PHF5A, WDR20, NDUFB3, PDGFC, GOLT1A, LINC00853, CKAP2-DT, AC145207.2, GSTK1, EPOR,
ENSG00000272967, MRPS28, PLCXD2, POFUT1, AC006511.4, MIEN1, METTL24, ENSG00000186940, CCN5, ACADVL, AC010335.1, ENSG00000256913, IQGAP2, VASH1, LAMTOR3, PUM3, ENSG00000181741, RHBDD2, NOD1, RHOBTB3, ATF7IP, ZNF300, TRIM2, ENSG00000258677, G6PD,
IFFO2, AKNA, NRIP2, RGS8, FAM13B, MAP7D1, CTAGE14P, AC115618.1, FAIM, EVX1-AS, ZNF780B, IGHG1, SNAP25, ENSG00000254027, GEMIN5, TLCD3B, CYP27B1, LOC100420800, C9orf85, HARS2, SIGLEC10, DNAI7, HOOK2, MYL11, HADH,
HMGB3P29, ERP44, MLEC, LSM1, ENSG00000235944, ENSG00000197744, LINC02055, GRK3, NFIB, H2BC12, ENO1, THAP2, PTK2, MST1L, ASNS, MTERF4, ENSG00000248511, GALNT9, LZIC, DOCK10, KRT73-AS1, ADPRS, RNF167, CCDC60, COPS8-DT,
KLC4, MME, ENSG00000231584, SLC25A43, ENSG00000241146, WSB1, AQP4, FRG1BP, FRMD8, AAMDC, VPS8, PEBP4, NDFIP1, ENSG00000255517, ENSG00000235663, SELENOH, ENSG00000269095, AP004609.3, PHF1, STXBP6, NCK2, CTNNA1, DNMT3B, LOC124902727, AARS1,
AMPH, MTHFD1, GOLGA8A, FAR1, AC133550.3, AC012574.1, RPSAP70, ELP2, CCDC146, IKZF5, ENSG00000278934, ISCA2, TMCO4, ENSG00000256615, ENSG00000224324, GAL3ST2, OSGIN1, URB2, EIF2AK1, ENSG00000213866, PAQR5, PPFIA2, MRPS31, TMEM72-AS1, ENSG00000244649,
TSC2, WBP4, RAP1GAP, CHRNA6, OSBPL5, NOL8, THAP5, TOLLIP, RAB28, SARAF, NDUFAB1, AC117394.2, ENSG00000237193, TGIF2, ENSG00000182257, TARID, FSCN1, MSANTD3, NEMP2-DT, ENSG00000233905, LINC00574, PAAF1, IFT46, EEFSEC, SIDT2,
FAM174B, AL138918.1, G3BP2, TYK2, ANKRD23, AP001972.1, NFIA, ENSG00000256108, AC087289.2, SFI1, ECH1, AMZ2, RN7SL146P, CPAP, AC073862.1, SRMS, LOC100507250, LYAR, HMGN3, PCOLCE, EIF3B, PLEKHF2, SALL4P1, LAMB2, AL162274.2,
WASHC2FP, ENSG00000279584, LOC107984851, MT1A, MIR210HG, DMRT1, LARP1BP1, LOC284798, ENSG00000279879, AC068790.6, ABCF2, LILRB3, KRTAP5-10, DCTN1, SNAPC1, CNIH2, GLG1, TWF2-DT, ESRP2, CPZ, CIBAR2, ENSG00000240338, ENSG00000261614, FGFR4, FERMT2,
SEPTIN3, BCL2, PPARGC1B, AC233280.1, ENSG00000281010, ZNF3, RUSC1, EAF2, ENSG00000123009, SDR39U1, GABARAPL3, HFE, CNGB1, ENSG00000227497, SLC8A3, ROMO1, ONECUT2, GNG10, CARM1, MACO1, CR2, GPR35, TXNDC9, PDXDC2P, ENSG00000267767,
PCSK7, GBP5, RAD50, CDIP1, MMP21, ENSG00000253385, TADA3, MED13, Z93241.1, ENSG00000282996, SLIT1, GAS2L3, MSTO1, ASF1A, RNF123, TRIM17, NECAB1, FAS, ROCK1P1, GSG1L2, ENTPD3-AS1, TNKS2-DT, TMEM123-DT, BIRC6, ERMARD,
EPM2AIP1, SCAMP5, TMEM158, MATN4, PROX1-AS1, PSD4, RNU6-1215P, AC109992.2, C1RL-AS1, EXOSC3, ELK1, ENSG00000211683, STAT1, DLX3, ZNF667-AS1, HLA-DQA2, KDELR2, EEIG2, ENSG00000254067, FAM222A-AS1, ENSG00000266202, CERCAM, DPEP1, Z98885.3, CEP55,
ARL13B, ANXA3, WDR70, CLASRP, LMX1B, TJP1, SLC29A3, DLG2, AC008667.4, MAFF, TERF1, ENSG00000253755, FSD1, GRIP2, GSPT1, CCDC124, WASH3P, GAR1, DEFB121, NBPF9, MOCS1, GAREM2, SOCS5P5, ENSG00000257489, BAZ1B,
ZNF250, RCCD1, ENSG00000257360, PLEKHG1, SERPINF1, ZBTB22, GFM2, LOC100421173, ZMYND11, AC002472.1, ENSG00000246596, FNDC3A, ENSG00000283321, MGAT2, RBM12B, LRIG3-DT, AC008567.2, RNF2, CTSD, ENSG00000233830, ENSG00000251333, ENSG00000215838, AGBL5-AS1, RNASEK, TULP3,
POLRMTP1, ENSG00000120341, C1orf94, GNAI1, NXNL2, IGFBP4, MSH5-SAPCD1, RAD1, HMCN1, RBM33-DT, SMARCA4, PCDH10-DT, TTLL1-AS1, ENSG00000280603, ENSG00000255292, CKMT2, FAM229B, LINC00612, BTAF1, AGK, SLC7A8, ENSG00000224341, SSR4, RPS18, TAF8,
AC020765.2, ENSG00000272410, ANKRD39, PRDM9, DMRT2, ENSG00000116957, ENSG00000269038, HLX, MIR33B, NMUR1, NEUROD2, SLC25A51P4, ZDHHC7, ENSG00000279014, TM2D3, PEX2, ENSG00000233098, CISD2, HIP1R, C16orf95-DT, PTPRCAP, YIF1A, COMP, ENSG00000257327, MIR3185,
CTSW, CHCHD5, NRM, AC083843.2, ST13P19, CRHR2, B4GALT5, ELN, ENSG00000260282, ENSG00000241622, ENSG00000250848, CPNE5, NEU2, ENSG00000203497, ZXDC, CETN1, RPS2P28, SLC38A12, KCNE3, GTF2IRD1P1, SH2B2, EME2, SNORD118, CHN1, ZNF559-ZNF177,
ENSG00000226641, TMOD4, KAT5, ENSG00000277227, ASPDH, ENSG00000256704, SH3BGR, ENSG00000283332, LZTFL1, SERGEF, INTS15, ENSG00000224786, RNF38, BBLN, ENSG00000269151, ENSG00000252139, CYMP, CRISP2, GDPD3, ZFYVE19, ENSG00000253618, ROBO2, ENSG00000266988, SLC12A9, ENSG00000256377,
GRHL3, ZNF879, ENSG00000236080, SNHG26, MAN1B1-DT, RIMS2, FENDRR, ALKBH6, LINC02762, MIMS2, C1QL4, TSPYL6, REC114, FRMD6, SHKBP1, NPHP3-AS1, KCNQ4, TOM1L2, KRT16P6, VPS37C, CFAP45, GPR158-AS1, AP001160.3, IFT52, ENSG00000235058,
KLF1, B3GNT5, CUL4A, MIR210, RIF1, NMD3, TUBB4A, EPHB6, TBC1D15, LIPE, NDUFA3, PRKG1-AS1, ENSG00000233438, WDR11-DT, AC006487.2, RTN2, KAZALD1, TMTC3, MLXIP, ASB1, AC009097.4, ZNF516, MINDY2-DT, ENSG00000223458, ERO1A,
METAP1, ZFP36L1, PNN, EFEMP1, ADD2, ZDHHC12, PKD1-AS1, COQ10B, E2F7, HOXB-AS3, FBXO24, DSN1, CFAP20DC, CHCT1, CDK6-AS1, WDR81, SLC13A4, SERP2, HSH2D, OTOG, USP27X, NUCKS1, RPL37A-DT, TRABD, SNTG2,
TMEM63B, HDAC1, MDH1B, CCNH, SPCS1, DNAAF4, SLC38A10, ZNF322, AC090970.2, CATSPER2P1, MIRLET7I, HDLBP, PHLDA1, AIG1, SNCAIP, LTBP4, MYO1F, AC025287.2, RAB37, SMAD7, ICAM1, DUSP7, TBX21, SGCE, ENSG00000270344,
TFIP11, NOL10, NECTIN3, MPO, SNORD115-22, PTBP3, TMCC2, ZNF696, ENSG00000213126, CALM3, FXYD6, PGRMC2, LOC101929566, ENSG00000250966, NDUFB5, ENSG00000249360, ENTPD1-AS1, PARK7, ENSG00000261202, OSMR, PTCHD1, PPP2R2C, CD320, LOC285804, GSTM4,
ITK, ENSG00000229694, INPPL1, CDC42BPA, TTC5, TAF15, ENSG00000279283, ARHGEF9, COL9A3, LINC00240, RPS3, FARSA, PPA2, STRADB, ACAP1, CABP4, DDX4, HNRNPF, PSMB8-AS1, ENSG00000280262, TMEM213, SMARCD2, MTIF3, AC005486.1, RRP12,
TBC1D25, APP-DT, DENND6A-DT, SAXO1, SBNO2, ENSG00000283619, AP005262.2, CD2BP2, NCS1, KLK10, ENSG00000259581, KLF5, NQO2, USP36, ZNF251, AL691482.3, PHF2, BCRP8, AL139130.1, ENSG00000279981, ZNF177, ANXA2R, CACNG5, LMX1B-DT, CBX5,
TARS3, SLC26A6, RRAGC-DT, TSPAN5, IRGQ, AC010336.3, PLAAT5, ADORA2A-AS1, PRDX2, NOAZFP, MIR34AHG, ENSG00000237854, PRDM14, ENSG00000235790, ZNF346, BOLA3, PRDM16, STAC3, GNAI2, SERPING1, ZP1, HADHA, SLC22A11, PCDHGC4, AL031848.1,
FAM50B, RRAGA, VGF, VWA3B, ARHGEF7, CPLX1, ADCY3, ENSG00000215909, CPED1, TRMU, SLC9A2, LRRC37B, SLC68A1, B4GALT2, PDXDC2P-NPIPB14P, PLEKHJ1, ENSG00000234108, LDB3, TNS2, AC074257.1, GJB3, ENSG00000215023, AC019118.2, ENSG00000225914, TMCC1,
PAX2, ZFHX2, RNA5SP478, RREB1, ADAM22, ENSG00000238164, CCT5, COPZ2, RHPN1, CCNK, AC025810.1, DPH5-DT, MYO1B-AS1, UBC, ARHGAP44, TEDC1, HK1, SOCS2-AS1, PTBP2, GALNT11, EFCAB11, ENSG00000261831, ENSG00000279259, RBFOX2, PPP5D1P,
DNPH1, ENSG00000259228, TOP2B, HTD2, MILIP, PAXBP1, POLK, LSM4, POLDIP3, CLPTM1L, AVL9, MITD1, ENSG00000280302, AL031717.1, DNAJB13, AL645939.4, NPPB, NRSN2, ATP6V0D1-DT, TDRD1, ASXL1, SRM, PLAC8, AGRN, CTHRC1,
CD22, FRMPD1, KRTAP10-4, AL133346.1, ZNF568, RNU7-127P, THOC3, DHX33, MROH5, ENSG00000248461, C1GALT1, ENSG00000144785, AC233701.1, NTN4, TMSB15B, LINC02846, ENTPD6, ENSG00000258300, WASHC2C, TIGD5, C3orf85, LOC105375303, AL445237.1, SERTAD3-AS1, MGAT4C,
MPC2, SPECC1, NCOA6, ENSG00000224078, IREB2, ENSG00000272154, LRRC8C-DT, NFIL3, AC073508.3, ENSG00000272172, GSTM2, GREM1, AP000894.4, PARL, INPP5F, DNAAF10, CDHR3, ATP13A1, ENSG00000227838, DRC8, AC108865.1, TRPC4AP, LINC00602, SPINT1, SRBD1,
PPP4R3B-DT, PPATP1, MYH14, RPL18A, PIGL, SLC25A5-AS1, ZNF841, ENSG00000267113, RNVU1-6, LURAP1, SLC48A1, BBS7, PMEPA1, CRYBA2, DYRK3, STAT5A, MORC1, ENSG00000255864, LINC00639, C4orf51, ADGRL1, AC127496.2, MIR769, PIP4K2C, ENSG00000242531,
SNX5, S1PR4, RBBP8, FAM219A, HSPA4L, INSL6, WDSUB1, LINC01816, TOE1, IGHJ3, TSPAN32, KLHL28, COPS6, TBC1D10A, NSUN4, TRUB1, LINC02963, SHISAL2B, CHEK1, SACK1B, PHOSPHO2, SNORD48, RTL10, CUL2, INTS6-AS1,
ATP5MK, ENSG00000272162, MIR4512, ARHGAP8, HOXD1, FKBP9, ENSG00000219507, HOXA10-HOXA9, FBXO6, AKAP8, ENSG00000215311, ENSG00000257129, MAN2B2, SPIN3, CLEC4OP, AL365295.1, OOEP, NALF2, NXPE3, AC113133.1, RPS24, AC037459.2, SLC2A10, ENSG00000275294, MAFG,
CXorf58, ENSG00000229186, ENSG00000253799, H2AZ2-DT, DNAJA4-DT, PGM1, SCN8A, LMO2, PCDHB1-AS1, POLDIP2, CAMK4, AMDHD2, KRT18P36, CNTN2, GNAS-AS1, SEMA3B, HAPLN1, ENSG00000229498, ARHGAP27P1-BPTFP1-KPNA2P3, DNAJC3, PBRM1, B3GALNT2, CHKB-CPT1B, MYO1C, LOC124904701,
NDEL1, ENSG00000258959, SP1, ENSG00000277072, ENSG00000226040, PGGT1B, PNPLA5, SLC9A3P3, TRIP10, SAMD14, Z82243.1, DCP1A, MAP2K5-DT, EXOC8, ZNF665, EOGT, PSME2, PTPRS, USP2-AS1, FTHL18P, CRYBG3, ESPL1, CBFB, RBM6, ENSG00000177822,
GNG12-AS1, PSMD13, AC025280.2, SAR1A, OIP5, NDUFAF6, RPS9, SERAC1, IFITM5, ABCA1, RUFY3, SYCP2, GATA6, ENSG00000188223, EPS8L1, PRKRIP1, ENSG00000259319, PPP1R13B-DT, ENSG00000274922, FABP5, PHYHIP, ARHGEF25, LINC02068, TIPARP, AC106795.3,
TBR1, ENSG00000255513, ACAD9, NXPH4, ZNF621, ZNF534, HSPA2-AS1, JMJD1C, DRC9, POLE2, ENSG00000258048, ENSG00000275381, VWA8-AS1, LINC02167, ENSG00000250979, SCUBE3, NEK5, PRSS27, SLC29A4, IL13, TMEM201, EYA2, ENSG00000239809, ASIC3, LOC105373974,
SMNDC1, TBC1D10B, SRP68, RARA-AS1, MEGF8, ENSG00000273025, WFDC2, FBXO31, CABYR, ENSG00000203761, ANKRD33BP1, RBFADN, SLC24A3, FCHSD1, UBE4A, PLIN2, ENSG00000231881, DUSP15, RAB30, FAM169A, COX17, AC025766.1, IL12RB2, ESPN, TMEM35B,
LARP4B-DT, HOXB7, SNORA62, CWC15, CDC37L1-DT, LRFN4, ACTRT2, MYC, RPL14, ENSG00000259753, STX12, MBD5, TRAM2, NBEAL2, ACOX3, ENSG00000223897, TFB1M, CCDC14, REXO1, ADAMTS19, KLHL2, MED9, EIF3J, ENSG00000274396, ENSG00000258595,
SH2B1, LRRC37A16P, AC015795.1, METTL15, ENSG00000255921, H2AC17, ENSG00000239227, GPR4, ANKZF1, NLRP14, ENSG00000271335, GAS2L1P2, KIF1C, MVB12A, NDUFV2, ENSG00000215802, SAMD13, RNASEH2A, SLC25A2, LOC105371083, ATR, ACTG1P25, L3MBTL4, DHRS4-AS1, FOXP2,
ATAD3B, CCDC116, LRRFIP1, ENSG00000183148, SSTR5-AS1, UBE2V2P4, KCNT2, ENSG00000229947, SHCBP1, SNAP29, ATP6V1G2-DDX39B, PPP1R7, TPSG1, NKAP, CHCHD2, PPME1, PIGA, MADD, PPM1D, CAMSAP1, RNA5SP434, ZBTB12, URB1, MOV10L1, INHA,
FBXO3, ENSG00000272677, MSH2, PDCD5, SUB1, ENSG00000224466, LCE3A, TPD52L2, NEURL1B, OCRL, PARVA, ENSG00000268750, SH3BGRL3, SIX5, ATF4, AC007922.3, ENSG00000236698, DRAP1, INO80B-WBP1, BSPRY, FOXA3, AC098828.2, CALCOCO1, PPIA, RAB5A,
NIT1, AC112907.3, SMIM43, SSC5D, RNU6-7, STIM1-AS1, SLMAP, AIMP2, ANKRD11, SOX9, TP53I13, MSANTD2P1, LINC01482, CTDP1-DT, ANKHD1, HSPA5, RPS2P4, C1orf167-AS1, ENSG00000103472, RDX, SLC22A4, BCL10, AC134312.4, PRICKLE1, ENSG00000234695,
GOSR2, UIMC1, TMEM235, ASXL2, ENSG00000265574, MIR6739, CIBAR1, MRPL4, SPIRE1, ITIH3, MIR4421, ISL2, MPDU1-AS1, NPHS1, EML3, ENSG00000271714, RIBC2, PHTF1, KIAA1614, ARX, GLRX2, ENSG00000250568, RBIS, AP000345.2, ENSG00000233797,
ENSG00000219682, GASK1B-AS1, TTC28-AS1, TRIM80P, AC024614.4, PLXNB1, GRID1, LEMD1-DT, AC118553.1, HCFC2, RBM5, C2CD3, ENSG00000236165, TP53TG1, GINS1, NUSAP1, GABPB1, AC010997.2, SRGAP2B, SEMA3F, FBXO44, DEGS1, SYT3, CXCR4, METTL1,
MZB1, MAP3K12, PCP4, CDKN1A, PPP4R1, COQ3, POPDC1, MID1IP1, HLCS-AS1, AL590714.1, TMPPE, KDM4B, ENSG00000278045, EWSR1, ENSG00000267699, ZNF292, FOXD3-AS1, FGF6, GPD1L, NBEA, NIPSNAP2, ARL2BP, IRF2, IPO13, RPS6KC1,
KLHL24, ZDHHC5, ENSG00000226200, DGKI, HSPD1, P3H2, MAST2, PSMC4, RAB30-DT, ZNF596, POLR3C, DEPDC1, FAM110A, AC064805.1, TMEM11-DT, SNX13, EIF5A, LINC00237, GCN1, ENSG00000234568, PBK, ZNF8, LTF, AASDHPPT, ENSG00000228265,
ADAM30, LINC00189, SHANK1, KCNH3, NOP2, ANKRD18B, LOC124900383, SLC12A6, POM121C, GNA11, ALOX12B, ENSG00000251203, PLCL2, PXMP4, RAP1B, AC135782.3, CABIN1, ENSG00000259917, PAQR9-AS1, SCARNA20, STAP2, ZNF121, CENPW, MANBA, ENSG00000258311,
IL17D, MBNL3, GRIA2, GINS4, NBPF25P, TRIM52, DAPP1, SCHLAP1, ENSG00000232298, PDE4C, TCAM1P, BRD10, RER1, WDR74, USP7, SLC27A5, SCPEP1, FNDC1-IT1, VRK2, AC091588.1, NADSYN1, ENSG00000238275, ENSG00000182625, KRAS, ENSG00000235280,
ACTR10, ESCO2, SOX12, STK38, CCDC134, PDCL2, ZNF649-AS1, PYCR3, RFWD3, VRK3, FUBP3, AL355075.4, IGKV6D-41, PTDSS1, ZNF577, DNMT1, MEN1, KMT2C, RN7SKP210, CXXC4, RNA5SP530, ENSG00000167807, CLCN2, SNRPD2, FRG1FP,
ENSG00000255507, RGPD4, AC010223.1, AP1M2, SEC22C, STX6, SVIL, APBB3, TRAF1, CDCA2, RPS29, CXCL1, RAD23A, AC008429.3, CELA3A, FNBP1, ENSG00000258463, RFX1, ENSG00000234678, VGLL4, AC087289.1, ABCG1, B3GALT4, ENSG00000266149, Z99774.1,
ASH1L, RASSF7, PCBP1-AS1, ALDOA, ZNF682, ENSG00000260082, PLEKHB1, LINC02809, CACNA1A, ZFAND4, WFIKKN2, CNOT2, ARHGAP24, RNU6-433P, USP31, HEATR5B, KBTBD11-OT1, EYS, JTB-DT, PLIN1, EEPD1, CDKL1, TMC6, PHLPP2, AC011516.1,
MRPL50, IRS2, NHSL3, COL18A1, ENSG00000261071, ABCA13, TOPBP1, ADAT2, FAM216A, UBE2Q2, RAB4A-AS1, QTRT2, ENSG00000270889, MAX, HAS2-AS1, DDX41, TACC1, YES1, ENSG00000215512, ZIM2-AS1, KIRREL3, ZNF654, ENSG00000215871, ENSG00000259053, TRIM9,
LOC105371887, MRGPRF-AS1, CAMTA1, ATF1, ENSG00000259010, TOR1B, AC110769.1, ENSG00000243085, BICD1, HS3ST2, ENSG00000233396, TECPR1, AZGP1, OXGR1, WASF2, EHBP1, UNC5D, ENSG00000244879, PRF1, ZNF692-DT, DENND2B, CROCCP3, MPHOSPH8, LINC01756, ENSG00000235748,
CAMP, RMDN3, MAPKAPK5-AS1, TSPAN11, TEFM, FAM86B3P, AL136164.1, NSD2, IRF2-DT, PMEL, ENSG00000254547, ENSG00000227644, TXNRD1, BRWD1, SUSD6, MAP6, KMT2A, ZNF664, TMEM86A, FTSJ3, LAT, PFDN5, RELL1, STXBP2, ENSG00000264148,
DDIT4, SZRD1, CFAP96, RNASEH2C, AARS2, NIPAL1, CFL1P1, GK2, CENPH, AC079305.1, ZNF774, ABT1, CRLF3, RIC8A, CHRNE, PKN1, ENSG00000254244, CFB, ENSG00000274832, SCML1, ELAPOR2, DECR2, FAAP24, ENSG00000250507, COPB2-DT,
ENSG00000231294, UROC1, SETD2, ENSG00000279764, ARHGAP21, LINC02724, FADS6, PPCDC, AL157400.5, PIGQ, RNA5S12, NELFB, GNA15-DT, SAP18, AL160313.1, TTC21B, MRPS33, MUC12, COX14, ENSG00000225871, LOC101927605, RPH3AL-AS1, EIF4A2, AL162412.1, SUPT4H1,
AC015631.1, MTUS1, WASHC4, DIRC3, TEX264, ENSG00000254762, WDFY1, ENSG00000231381, PXT1, MSMO1, ENSG00000255104, DYRK3-AS1, NDUFA12, SPPL3, AL118558.4, LINC02710, DMAP1, AL138831.2, DUS4L, MZT2B, SIAH1, OARD1, ENSG00000256725, AC125257.1, DUSP2,
ENSG00000237453, VARS2, NEK11, IRAK4, PPP2R3A, CPE, TMEM45A, PREX2, EML6, GABARAPL2, SPATA32, KLF6, STT3A, APCDD1, AL022328.3, COX15, ENSG00000275944, RETREG2, LOC105370941, TACC2, SYCP2L, GSTA4, NIFK, SPAAR, H4C2,
EGFL8, SNORC, FLJ38576, EXO5, RNF6, TMPRSS5, CHCHD1, ENSG00000273189, NBEAL1, BTG2-DT, IK, RANBP2, C2orf15, AC092171.4, MRPS5, VSTM2A, ITGBL1, HMG20A, AC083880.1, CCDC194, AC079447.1, IDH3G, RAI2, GMDS-DT, ACVR2B,
TANGO2, TRAPPC4, DTWD1P1, MFGE8, TSPAN10, ZNF143-AS1, IKBKB, TNS1, TBC1D1, TMEM39A, LINC01824, TMPOP2, TENT5C-DT, FAM110B, HARS1, ZBP1, CHKB, AC009720.1, SEPTIN8, UQCC6, TMUB1, PHC1, CYP11B1, AP001178.1, SMIM5,
ENSG00000188707, RPN1, AGPS-DT, MRPS27, STAG1-DT, TEKT1, ATXN7L1, ENSG00000227205, AC109349.1, ENSG00000237749, ARCN1, PLEKHM3, AK2, CHMP5, UMODL1, ENSG00000260000, VPS50, ENSG00000145075, ESAM, ENSG00000226557, PSMD3, SKP1, CRIM1, SOAT2, MIR141,
RARG, TCF23, TMEM126B, RTL8A, GREB1L, CCDC7, RGP1, NME6, AC211433.2, LNPEP, ENSG00000225506, HSBP1, ENSG00000273432, TMEM91, NADK2, SH3TC2, FAM218A, SLC45A4, AC006027.1, SDF2, AP000355.1, PCAT7, RRP7BP, ENSG00000249240, RAB8A,
ACOT9, DYNC2I2, SCMH1-DT, ADCYAP1R1, ENSG00000256902, ASXL3, ENSG00000235746, GSR, PAFAH1B3, OLMALINC, RNY3, PNMA8A, CFAP144, DBX2, CPSF4L, MED14, STK10, PLEKHA3, SNX15, TEAD2, SYAP1, PHACTR2, ODAD2, OXLD1, MIR194-2HG,
POLR2B, ACAD10, RTRAF, RN7SL835P, ZHX1, AGTPBP1, PCIF1, TREX1, IGSF22, MIR3178, ENSG00000274468, ENSG00000260778, NSMAF, MCF2L, H3C8, CORO7-PAM16, ATP8B5P, OXA1L, GSK3A, ACTB, RSBN1L, RPS27L, KCNG2, ENSG00000236017, TUBB2A
